Organism: Mus musculus
Source: Gene Ontology annotations
Aspect: biological process
Evidence codes: IBA biological aspect of ancestor; IEA electronic annotation; IMP mutant phenotype; ISO sequence orthology; ISS sequence or structural similarity

Genes annotated directly (17):
- Dmac1 (distal membrane arm assembly complex 1): involved in, ISS; IBA; ISO
- Ecsit (ECSIT signalling integrator): involved in, ISS; ISO
- Gm55359: involved in, IEA
- Lyrm2 (LYR motif containing 2): involved in, ISS; ISO
- mt-Nd6 (NADH dehydrogenase 6, mitochondrial): involved in, IMP PMID:9707444; IEA; ISO
- Ndufaf1 (NADH:ubiquinone oxidoreductase complex assembly factor 1): involved in, ISS; IBA; ISO
- Ndufaf2 (NADH:ubiquinone oxidoreductase complex assembly factor 2): acts upstream of or within, IMP PMID:23702311 | involved in, IBA; IEA; ISO
- Ndufaf3 (NADH:ubiquinone oxidoreductase complex assembly factor 3): involved in, IEA; IBA; ISO
- Ndufaf4 (NADH:ubiquinone oxidoreductase complex assembly factor 4): involved in, IEA; IBA; ISO
- Ndufaf8 (NADH:ubiquinone oxidoreductase complex assembly factor 8): involved in, IEA; IBA; ISO
- Ndufc2 (NADH:ubiquinone oxidoreductase subunit C2): involved in, ISO; IEA
- Ndufs1 (NADH:ubiquinone oxidoreductase core subunit S1): involved in, IMP PMID:27799543; ISS; IEA; ISO
- Ndufs2 (NADH:ubiquinone oxidoreductase core subunit S2): involved in, IMP PMID:26437605
- Ndufs3 (NADH:ubiquinone oxidoreductase core subunit S3): involved in, IMP PMID:31916679; IMP PMID:33148885; ISO
- Ndufs4 (NADH:ubiquinone oxidoreductase core subunit S4): acts upstream of or within, IMP PMID:18396137 | involved in, IBA; ISO
- Ndufs6 (NADH:ubiquinone oxidoreductase core subunit S6): acts upstream of or within, IMP (occurs in renal cortex) PMID:23320803
- Timmdc1 (translocase of inner mitochondrial membrane domain containing 1): involved in, IEA

Genes annotated directly: involved in, ISS; IEA; ISO (10):
- mt-Nd1 (NADH dehydrogenase 1, mitochondrial)
- mt-Nd2 (NADH dehydrogenase 2, mitochondrial)
- mt-Nd4 (NADH dehydrogenase 4, mitochondrial)
- mt-Nd5 (NADH dehydrogenase 5, mitochondrial)
- Ndufa6 (NADH:ubiquinone oxidoreductase subunit A6)
- Ndufs7 (NADH:ubiquinone oxidoreductase core subunit S7)
- Ndufs8 (NADH:ubiquinone oxidoreductase core subunit S8)
- Oxa1l (oxidase assembly 1-like)
- Timm21 (translocase of inner mitochondrial membrane 21)
- Tmem186 (transmembrane protein 186)

Genes annotated directly: involved in, IBA; IEA; ISO (4):
Nubpl, Ndufs5, Tmem126b, Ndufaf6

Genes annotated directly: involved in, ISS; IBA; IEA; ISO (5):
Dmac2 Ndufaf7 Ndufaf5 Tmem126a Foxred1

Genes annotated directly: involved in, IEA; ISO (4):
- Tmem70 (transmembrane protein 70)
- Ndufa13 (NADH:ubiquinone oxidoreductase subunit A13)
- Acad9 (acyl-Coenzyme A dehydrogenase family, member 9)
- Bcs1l (BCS1 homolog, ubiquinol-cytochrome c reductase complex chaperone)

GO term: mitochondrial respiratory chain complex I assembly
The aggregation, arrangement and bonding together of a set of components to form mitochondrial respiratory chain complex I.
Identifier: GO:0032981
Synonyms: mitochondrial complex I assembly; mitochondrial NADH dehydrogenase complex (ubiquinone) assembly
Parent terms: is a NADH dehydrogenase complex assembly; is a mitochondrial respiratory chain complex assembly
